Entropion
Homo sapiens, Enrichr library DisGeNET

Set type: genes associated with a disease
Resource: https://www.disgenet.org

Genes (9):
- ATP6V1E1 (ATPase H+ transporting V1 subunit E1)
- DDB2 (damage specific DNA binding protein 2)
- ERCC2 (ERCC excision repair 2, TFIIH core complex helicase subunit)
- ERCC6 (ERCC excision repair 6, chromatin remodeling factor)
- LMNA (lamin A/C)
- POLH (DNA polymerase eta)
- XPA (XPA, DNA damage recognition and repair factor)
- XPC (XPC complex subunit, DNA damage recognition and repair factor)
- ZMPSTE24 (zinc metallopeptidase STE24)
